Organism: Candida albicans SC5314
Source: Gene Ontology annotations
Aspect: biological process
Evidence codes: ISS sequence or structural similarity

Genes annotated directly (1):
- FDH1: acts upstream of or within, ISS PMID:12794933

Further genes annotated to more specific terms (1):
CAALFM_C503770CA

GO term: formate metabolic process
The chemical reactions and pathways involving formate, also known as methanoate, the anion HCOO- derived from methanoic (formic) acid.
Identifier: GO:0015942
Synonyms: formate metabolism
Parent terms: is a monocarboxylic acid metabolic process
Child terms with annotated genes: formate catabolic process (2)
